BHLHE23 (Homo sapiens): relations recorded in curated interaction databases

BHLHE23 interacts with C1QBP (BioGRID) [PMID 33961781]; CALHM4 (BioGRID) [PMID 33961781]; CSNK2A1 (BioGRID) [PMID 33961781]; CSNK2A2 (BioGRID) [PMID 33961781]; CSNK2B (BioGRID) [PMID 33961781]; DSG4 (BioGRID) [PMID 33961781]; DUSP14 (BioGRID) [PMID 33961781]; HEPHL1 (BioGRID) [PMID 33961781]; KLHL13 (BioGRID) [PMID 33961781]; KLHL9 (BioGRID) [PMID 33961781]; KRT34 (IntAct/BioGRID) [PMID 32296183]; LBR (BioGRID) [PMID 33961781]; LRRC15 (BioGRID) [PMID 33961781]; LUC7L (BioGRID) [PMID 33961781]; S100A3 (BioGRID) [PMID 33961781]; SEMG1 (BioGRID) [PMID 33961781]; SEMG2 (BioGRID) [PMID 33961781]; SPTBN2 (BioGRID) [PMID 33961781]; UNC93B1 (IntAct/BioGRID) [PMID 30833792]; VSIG8 (BioGRID) [PMID 33961781].